# anterior/posterior axis specification, embryo

Organism: Bos taurus
Source: Gene Ontology annotations
Aspect: biological process
Evidence codes: IEA electronic annotation; ISS sequence or structural similarity

The specification of the anterior/posterior axis of the embryo by the products of genes expressed maternally and genes expressed in the zygote.

Genes annotated directly (3):
- TASOR (transcription activation suppressor): involved in, IEA
- FZD5 (frizzled class receptor 5): involved in, IEA
- WNT5A (Wnt family member 5A): involved in, ISS; IEA

Further genes annotated to more specific terms (8):
- TDRD5 (tudor domain containing 5)
- PLD6 (phospholipase D family member 6)
- TDRD6 (tudor domain containing 6)
- TIFAB (TIFA inhibitor)
- TDRD1 (tudor domain containing 1)
- NEUROG1 (neurogenin 1)
- TDRD7 (tudor domain containing 7)
- TDRKH (tudor and KH domain containing)

Identifier: GO:0008595
Parent terms: is a embryonic axis specification; is a anterior/posterior axis specification; part of tripartite regional subdivision
Child terms with annotated genes: zygotic determination of anterior/posterior axis, embryo (2); maternal determination of anterior/posterior axis, embryo (6)
